# MP:0001052 abnormal innervation pattern to muscle

Organism: Mus musculus
Source: Enrichr library MGI Mammalian Phenotype 2017
Set type: genes associated with a phenotype

Genes (22):
- Clip3 (CAP-GLY domain containing linker protein 3)
- Dok7 (docking protein 7)
- Ngfr (nerve growth factor receptor (TNFR superfamily, member 16))
- Unc5c (unc-5 netrin receptor C)
- Chat (choline O-acetyltransferase)
- Gfra1 (glial cell line derived neurotrophic factor family receptor alpha 1)
- Etv4 (ets variant 4)
- Cacna1s (calcium channel, voltage-dependent, L type, alpha 1S subunit)
- Ighmbp2 (immunoglobulin mu DNA binding protein 2)
- Etv1 (ets variant 1)
- Eef1a2 (eukaryotic translation elongation factor 1 alpha 2)
- Chrna1 (cholinergic receptor nicotinic alpha 1 subunit)
- Gars1 (glycyl-tRNA synthetase 1)
- Epha4 (Eph receptor A4)
- Gdnf (glial cell line derived neurotrophic factor)
- Agrn (agrin)
- Ntf5 (neurotrophin 5)
- Top2b (topoisomerase (DNA) II beta)
- Ecel1 (endothelin converting enzyme-like 1)
- Scyl1 (SCY1-like 1 (S. cerevisiae))
- Ret (ret proto-oncogene)
- Musk (muscle, skeletal, receptor tyrosine kinase)
